Transcription factor: hmg-12 (High mobility group protein hmg-12)
Organism: Caenorhabditis elegans
Source: TF2DNA, genes with a predicted binding site upstream (part 3 of 6)

Predicted targets, continued:
T21H8.5, K08B12.3, R09E12.9, T20D4.19, F31E9.3, Y60A9.1, F58H1.2, Y47G6A.14, tsp-13, sld-5, smex-2, lrk-1, rbm-34, phy-4, fnta-1, M04C7.3, ndua-5, E02C12.12, C27F2.9, srh-239, rsa-2, ets-8, drag-1, fbxb-102, str-146,
F53E10.5, fbxa-74, R11H6.5, prp-38, dct-7, nlp-9, T02E1.7, srt-42, F59B10.5, kin-1, bus-24, W05H5.2, F48G7.7, egg-4, wrm-1, trpp-6, T21B6.3, glam-1, nxf-2, R11.4, nhr-290, crp-1, ogdh-2, nlp-53, C36E8.4,
srh-56, dap-3, srg-60, yop-1, rab-1, irld-39, K10C9.9, pes-10, F21H7.5, C44B7.7, trpl-4, ints-2, Y70C5A.3, memi-1, clec-149, K06H6.2, tpan-1, mel-46, rpl-23, F42C5.4, ulp-3, let-502, let-611, K09D9.12, zmp-1,
Y45G5AM.7, K07B1.7, F28B3.10, twk-40, T24A6.2, C26E1.1, fbxb-44, C37A5.11, D1014.2, aprt-1, Y39H10A.4, C10G11.6, glb-1, C18H9.1, C17H12.8, efr-3, mboa-7, lips-11, cut-1, mrpl-9, Y48E1C.4, F13B12.3, F35B3.1, prmt-6, srw-40,
nekl-1, F43G6.16, F55C5.10, F53A9.3, twk-7, wht-1, nep-25, W09C3.8, W03C9.1, srw-124, C42D8.1, F08F3.4, K12B6.8, W06G6.11, K08H2.10, C17C3.24, nssp-49, pas-5, sec-11, clec-140, T27A8.2, sre-4, srbc-11, ent-6, pfk-1.2,
alkb-1, T26C11.3, K08D8.7, D2096.12, F35C8.9, srbc-18, srj-11, sru-15, ddr-2, Y49A3A.3, T25E12.6, str-86, C05G5.1, B0507.2, R09A8.2, chaf-2, F36G3.2, T02H6.4, C03B1.1, cah-2, Y48G10A.2, snb-1, mmcm-1, ser-3, Y82E9BL.2,
delm-1, nol-6, cul-3, F44F4.9, ubr-5, F33H12.7, K12C11.6, pigl-1, tgt-2, aakg-3, M199.7, C14C6.7, spc-1, frpr-16, gadr-6, C36C5.4, T23B5.4, Y67D2.2, pyt-1, K06B9.4, ZK1025.2, glb-13, T06E8.2, btb-17, spe-19,
F09E5.11, W07G4.8, srt-5, F54C8.6, T21C9.11, M151.3, nspe-1, npp-12, F19B10.4, Y67D8B.3, pitr-6, Y39F10C.3, mnat-1, ensa-1, ZK6.6, ipmk-1, C45G9.11, fan-1, ftn-2, coq-5, T10B11.5, F21D5.5, syd-9, tag-164, hpo-15,
gst-3, srh-88, mod-1, pals-8, nhr-168, acs-16, str-14, F26D11.12, srw-4, F35G2.1, acl-1, ntl-2.2, C45B11.6, fbxc-38, skr-4, clec-38, acox-1.3, fig-1, M03E7.2, srx-34, oac-15, K12H6.6, M162.7, fbxa-92, C14A6.8,
H03G16.1, col-105, sodh-2, ztf-9, F22G12.4, srx-42, mig-21, zip-4, phf-31, cutl-6, F21F3.6, dpy-22, sru-42, gtf-2A2, bigr-1, nduc-2, T09B9.3, cdo-1, C51E3.10, str-214, otub-3, Y54F10AR.2, C07H6.2, srdf-2.1, ugt-29,
srj-57, nas-6, C09F5.1, nlp-61, ccnk-1, ccpp-1, C47A4.5, ttr-1, K10G4.16, Y47D3A.31, F55E10.2, K11E8.7, gcy-9, F53B1.2, F14D7.6, C34B2.9, sqv-6, F22B3.7, clec-203, Y37D8A.19, arcp-1, T05A12.6, K09E3.7, acox-1.4, F49F1.10,
agr-1, gst-15, srw-144, magu-2, C15F1.5, srbc-30, cest-10, F58E6.8, bir-1, F40G12.7, vab-10, str-230, lst-4, srd-72, R02D5.3, Y51A2A.5, dbd-9, scl-18, sas-1, Y25C1A.2, C01H6.3, T24B8.7, lin-33, fbxa-194, ugt-21,
ugt-65, Y59A8B.8, ddo-3, hot-4, T26H10.2, Y17D7B.4, Y73F8A.10, rha-2, C18A3.10, egl-4, let-716, rbm-42, nsph-3.1, C07C7.1, pid-1, D1014.4, Y119D3B.14, aatf-1, M02B1.4, T02B11.6, Y38H6C.18, W04A8.1, F22E5.8, glt-7, R07C12.3,
rep-1, cdap-2, Y81B9A.4, wago-11, cct-5, Y53G8AM.8, oac-9, B0238.9, clec-7, C10G11.10, clec-202, EEED8.14, egl-21, cut-3, ZK1290.7, drl-1, K07E12.2, T25G12.11, R02D3.8, clec-88, nspg-7.1, 21ur-14670, srg-57, cyn-13, JC8.4,
Y37H9A.2, best-19, R03H10.7, sru-37, str-45, ZK418.11, ptpn-22, K11D12.11, lpd-8, klp-7, M03A1.8, ZK632.14, pold-2, flp-17, sri-78, ddr-1, D2062.5, add-1, T26E4.10, C27H2.2, Y38C1AA.1, mlt-8, cox-4, F38A6.4, C34D10.1,
ZK970.8, T09A12.1, T19D7.5, F53G12.13, cyp-25A2, msp-64, gcy-23, F37A4.5, M01F1.8, srbc-13, F44E2.6, gls-1, R02F2.6, nspg-3, R160.2, Y46H3C.6, F48E8.8, R144.19, irld-47, scl-5, rom-3, C55A6.11, F36H9.8, ttr-46, Y45G12C.1,
C06E1.1, kin-36, F27C1.2, ugt-10, msp-53, lron-5, C16C4.17, srh-21, srx-28, K09H9.9, irld-15, sike-1, cel-1, F32D8.3, srg-17, F08B4.3, K04H8.3, C31E10.5, C04F12.6, F47E1.1, cha-1, C04A11.5, T23F4.5, B0457.2, C05C10.7,
clec-66, Y60A3A.21, M70.1, F58D5.3, Y62H9A.3, srz-42, T25B2.3, rpl-17, Y50E8A.2, msp-152, grl-2, C27D8.1, mog-1, srxa-15, rfgp-2, igdb-3, erp-44.3, col-89, nekl-4, sqv-7, mec-14, C03E10.3, pst-2, dgn-2, nra-2,
nhr-246, M02F4.3, abu-6, F52D10.2, K06A4.6, best-10, clec-218, col-73, Y71H2B.5, str-206, B0454.8, Y39B6A.42, Y45G12C.11, smg-4, polk-1, mrps-10, F19H6.6, C25A11.2, sri-77, C01F6.14, ptr-11, fbxl-1, F31E8.5, otpl-1, F55E10.5,
nhr-121, T20G5.9, sri-12, gmeb-3, C56G7.2, thoc-1, chil-28, C13F10.5, gpcp-1, math-5, F44E7.3, T13A10.1, mec-15, T02G5.15, Y66D12A.8, srd-74, Y73E7A.5, Y73B6A.2, T10B10.9, fkh-3, C41A3.2, F55A12.6, Y62H9A.11, cest-16, acbp-3,
F58A4.2, F57G4.11, lgmn-1, col-107, W10C8.6, ZK682.7, F53H4.2, pqn-94, tmbi-4, R04E5.7, bub-3, oac-32, C40A11.2, T16A1.4, Y47G6A.22, memi-3, acdh-5, R12B2.7, sox-4, ipla-7, par-1, npr-41, nos-1, nfya-2, sru-21,
F09F9.5, K02F3.2, col-17, taf-3, ZK354.6, Y53G8B.2, csn-5, gcy-14, lys-7, F57A8.1, clec-50, Y37F4.7, Y51H7C.3, C03A3.1, math-33, ZK757.10, Y57G7A.1, F36H5.10, ran-4, ZC434.10, ugt-19, H12I19.115, T28A8.5, T11F8.1, srx-60,
best-12, srh-272, pmlr-1, Y110A2AL.2, gut-2, T08B2.15, clec-223, sec-8, str-144, ZK896.1, dnj-22, F39H12.3, K02E10.4, F02E9.10, C55C3.1, pycr-4, sul-1, C40A11.3, sel-9, klu-2, cpg-1, dsl-4, Y26G10.5, tbx-34, acs-17,
srx-108, crb-3, srz-14, ztf-3, F14D2.15, ZK218.1, C08E8.5, T04G9.4, R03H10.4, srh-218, F41D3.11, madf-10, tofu-4, skr-20, div-1, dct-1, W02H5.1, acr-6, lpd-2, B0244.10, srh-154, cutl-16, clec-135, madd-2, vha-13,
smk-1, F59E12.8, nlp-78, tbx-41, dop-3, F41C3.1, F58F9.11, Y116A8C.38, abt-2, Y46G5A.22, srh-52, T26G10.8, ceh-62, dnj-12, R09H10.7, pals-28, str-170, C45G9.14, hlh-33, B0454.5, math-25, pkg-2, cwc-15, ZC477.10, spex-3,
F48B9.8, mks-6, F22B7.1, snu-23, F16G10.11, rab-14, tsp-7, nlp-60, Y18H1A.2, che-11, msrp-1, Y26G10.6, hlh-29, dlg-1, gstk-2, F54B8.1, K06A9.2, sop-2, acy-4, F54F12.2, T07F12.1, fbxa-160, Y57G7A.6, C11E4.6, C23H5.12,
sgo-1, srz-13, lpr-1, fbxa-126, T28A11.16, gmeb-1, syg-1, F35B12.9, his-73, ugt-41, Y87G2A.16, nlp-55, C06E4.3, dod-20, str-48, H31G24.1, F49D11.6, F29B9.1, ZK632.4, cpg-24, srh-283, odr-8, hpo-11, F44E2.9, srv-26,
nhr-78, spe-39, C16C10.1, K01A6.8, aqp-10, Y105E8A.2, D1022.3, hsd-2, K02F2.5, nck-1, par-6, Y73C8C.4, T20B12.7, tnt-3, ndub-2, F26F12.4, C03B1.5, C50D2.1, abts-1, ZK697.3, srlf-5, sre-19, F53F4.4, cpf-2, F08B6.1,
his-72, dpf-5, C04C3.7, srw-29, T20B6.1, tag-276, Y5H2A.4, arrd-6, bgnt-1.1, Y22D7AL.11, F07D3.3, F41C3.2, str-155, unc-16, K08C7.1, F52F10.2, F19G12.8, rpl-39, nuaf-7, F58F12.2, K09B3.1, ketn-1, pqn-24, srdh-1, K11H12.10,
ced-10, C05B5.2, drh-3, nhr-220, fkb-8, mcm-5, rpt-6, algn-12, Y39A1A.20, srp-3, T27F7.12, tif-1A, F26G1.10, elb-1, slc-17.4, Y116A8C.33, K08E7.6, Y87G2A.13, chk-1, grl-14, twk-21, F22B5.5, mpk-1, sep-1, K02C4.2,
Y44F5A.1, dpy-13, tppp-1, F58D2.4, usp-33, Y116A8C.3, C11D2.7, R06B10.7, ceh-40, F46F11.11, Y4C6B.2, srf-3, W02D9.6, C05B5.5, ZK856.4, R04A9.1, T27E9.2, vps-35, mapk-15, rpb-2, ZK596.2, dpy-17, act-3, F56C3.7, F49E8.6,
Y41D4B.15, Y8A9A.2, F56F4.4, col-121, dhs-1, ogr-2, irld-11, Y48A6B.10, C28H8.3, C09E8.4, F39C12.1, F45E12.5, K12C11.1, ntfc-1, F33D11.6, R144.3, vps-36, srxa-14, F47B8.1, nlp-99, lury-1, F36D4.4, F35F10.14, eif-1.A, glna-3,
srx-53, T25B9.8, W02D7.11, Y53H1A.7, C55B7.11, F33E2.4, W03D8.7, srh-265, fbxb-116, ttr-25, sumv-2, nhr-139, eol-1, ima-1, fbxa-171, dyf-13, T26A8.3, str-236, ugt-40, C18F10.9, arp-1, sre-50, srbc-56, fbxa-159, dsl-7,
W06G6.15, Y54F10BM.20, mam-7, F10G2.1, clec-123, let-504, srg-26, C08E3.15, C39H7.4, san-1, Y57A10A.13, mlt-10, sra-9, Y38H6C.9, snet-1, F53H8.3, nrx-1, Y97E10AR.8, Y39G10AL.1, lys-8, gly-10, ces-1, C02F4.5, sqst-1, Y82E9BL.3,
inx-2, ZK863.8, pqn-67, Y82E9BR.3, rskn-1, ins-29, cku-70, F23G4.1, Y55F3C.10, pals-15, Y51A2D.1, T16A9.5, F09C12.2, dod-22, F16B12.4, hpl-1, dpy-30, Y54G11A.9, srh-25, rnp-6, srlf-30, Y4C6A.1, F56H9.8, rbc-2, grd-16,
srdf-3, rpb-6, Y41C4A.9, F47B3.7, C25A1.1, egl-45, srt-23, spe-58, Y62E10A.6, hphd-1, sdz-19, dnj-23, mcu-1, col-108, kin-20, K11D9.3, cri-3, mrps-16, F55G11.2, F36D1.14, nlp-101, nhr-182, ZK1055.3, F17E9.3, gly-19,
K08B5.1, cyp-35A2, T04D3.1, B0280.7, R03G5.6, fbxa-163, C09D4.1, thn-3, vps-41, ech-1.2, C18E3.4, dvc-1, ZK795.3, W06A11.1, hizr-1, F54F7.9, dkf-2, sri-38, F41H10.5, H10D18.6, D2023.3, pkal-1, ccdc-12, C35B1.4, srh-49,
oma-1, R166.3, acl-7, F25H8.2, fbxa-184, Y106G6H.8, srg-44, pash-1, aka-1, clec-193, Y8A9A.3, adr-1, ife-3, dhod-1, cbs-2, F46G10.4, C16C8.14, nssp-3, gpa-6, F25E2.3, spas-1, R05A10.3, F32B4.1, csn-3, clec-43,
T27A10.5, F19F10.11, Y66D12A.1, clec-134, hmbx-1, Y57G11C.36, ptp-5.1, F54E4.4, T04B2.8, C47A10.16, Y53G8AM.6, M02B7.2, C09G9.5, gly-21, gtnt-37, D1046.4, lin-48, hsp-12.2, rpn-8, odc-1, sqr-1, nhr-222, B0348.1, nhr-87, R07E5.11,
ekl-4, brd-1, Y47C4A.1, sem-2, C29F7.10, rpl-37A, C33E10.6, T10H9.8, Y55B1BR.6, srh-10, acd-3, R193.3, F26A1.4, K02C4.5, pyp-1, K05F6.14, ZC204.12, syx-18, ntc-1, M04D8.7, gad-1, plst-1, F46C8.3, ZK858.8, exc-6,
F58F6.6, ttbk-2.1, cri-1, Y38H8A.2, try-16, ZK550.6, mfap-1, inx-15, F09C6.3, cutl-21, K09C4.4, F52C12.6, C27F2.10, 21ur-15540, Y39B6A.30, fbf-2, rbbp-5, nssp-81, W05B10.6, C47F8.6, dnj-11, cyp-37A1, jmjd-3.1, M88.3, btb-19,
glb-29, wrk-1, K02F6.1, slcr-46.1, C37E2.2, D2030.11, wht-8, rib-2, acdh-11, ZK1086.3, T05E12.6, F59C6.18, K03B4.9, H20J04.7, F58B4.2, F46B3.8, abl-1, cdc-25.4, irld-17, mup-4, nep-22, C34F6.10, btb-21, hpk-1, mak-1,
Y43F8B.24, F22H10.2, Y66D12A.10, C44E4.5, K08F9.1, str-120, Y73B3A.10, lag-1, str-250, R10D12.6, T26E4.2, sygl-1, phf-5, nssp-62, glrx-10, vet-2, srsx-21, F19F10.1, F23B12.7, msd-3, Y105E8A.1, col-84, C49A9.1, K09E3.4, spi-3,
nhr-83, scrm-1, Y47H9C.15, F33G12.3, glct-4, C48D5.3, T25F10.4, sea-2, ZC373.2, H10D18.5, frpr-11, acd-1, K06H7.2, C15B12.8, tni-1, lec-10, ceh-51, Y51H7BR.7, Y71F9AR.2, nola-3, F26F12.5, twk-17, R05A10.7, hum-6, irld-14,
Y26D4A.3, itr-1, mab-20, srh-206, tat-4, rgs-6, nspa-1, sru-9, C16C8.16, T08G11.3, ugt-43, fbxc-49, cox-15, ZK512.11, lido-12, C27B7.9, cutl-20, daf-37, E01G4.6, K07H8.7, acs-4, T25G12.6, C52E2.4, lpr-7, dcaf-13,
W07E6.5, C07G1.6, tfbm-1, srt-22, ech-3, F46B6.13, pqn-48, nmat-2, Y37E11AL.1, T07D1.5, knl-1, cup-15, srg-14, T25D10.1, pfkb-1.2, srv-2, nhr-115, C18A11.3, crn-6, swp-1, fmo-3, T01G5.7, spp-31, taf-2, F42F12.11,
faah-6, deb-1, C26C6.9, txdc-15, srz-95, ttr-43, T26E3.5, F26B1.8, Y110A7A.15, Y9C2UA.1, znf-593, C14E2.7, Y57G11C.30, C47G2.4, gtnt-9, F42C5.5, arl-5, fbxa-206, T13C2.7, fbxb-105, M04C9.1, mtk-1, srj-21, F09E5.7, oac-60,
T22D1.18, T22B2.1, srw-53, F28H6.8, math-38, sahd-1, rpc-2, clec-241, C07B5.2, kin-26, C16B8.3, F13H8.3, phkg-1, irld-34, srz-75, F55H12.3, ZC487.2, D1086.12, twk-39, Y69A2AR.18, cah-3, T01G6.1, R07E5.17, W05H12.4, gmn-1,
Y44A6C.2, ham-3, srg-62, mthf-1, rad-50, csq-1, K06A4.10, spe-6, vps-15, tyms-1, ZC416.2, cutl-28, tni-4, srw-34, cest-30, Y22D7AL.10, cutl-2, Y39A1A.27, F11A6.15, F35F11.3, endu-1, gtnt-21, Y54G2A.49, gex-2, nhr-176,
F18E9.1, Y71F9AM.8, moag-4, pup-2, F59B10.2, K10D2.5, rips-1, smg-6, nstp-3, F45D3.1, C17H12.10, vha-9, shc-2, ugt-64, ostf-4, mdt-1.2, C32D5.10, lin-41, C05D12.2, Y56A3A.30, C18D1.2, clec-9, F43C11.8, H12I13.3, lin-8,
ceh-43, cyp-13A5, usp-48, F40E12.2, rike-1, T02G5.11, Y38H6C.21, Y37D8A.3, srg-58, srw-11, C48B6.2, ifo-1, nspd-5, dbd-18, cyp-33C4, kin-16, C18H7.1, F27C8.2, eef-1B.2, oig-1, cal-1, ldh-1, set-17, rec-1, chpf-1,
srd-17, C24H12.2, tlf-1, srab-3, fbxb-8, sid-5, acox-1.2, hpo-35, R03H10.6, str-103, R11A5.3, 21ur-181, T05A7.7, Y69H2.1, Y48B6A.10, F19B10.6, B0513.6, F11C7.2, fbxb-74, Y92H12BM.1, clec-61, ced-8, R11E3.1, immt-1, C48B4.8,
Y55D5A.1, pudl-2, Y66A7A.7, doxa-1, srg-65, Y71A12B.24, Y62H9A.7, fahd-1, F40G9.19, srd-48, pgl-2, K07E8.1, blos-7, let-418, vep-1, R144.6, kmo-2, E02H4.2, F49H6.12, mes-4, aha-1, T23B3.5, F39E9.14, Y94H6A.7, sre-39,
bbs-4, gnrr-1, mec-2, tsct-1, lec-8, Y48G1A.1, B0462.5, asp-16, unc-54, W10C8.5, coh-3, C31A11.13, fbxb-99, B0302.5, C41G7.8, C28D4.5, vab-1, str-27, F53G12.4, icp-1, F26A10.2, acdh-6, gba-2, bli-2, clec-261,
adh-5, Y9C9A.13, lgc-26, K02E2.8, R11D1.1, algn-10, twk-45, cyp-14A4, H06I04.6, pmp-5, srh-139, C34E11.2, ZK39.10, srr-1, ZC443.3, syf-2, sdz-7, Y45F3A.9, Y41G9A.6, tsp-20, pha-4, Y75B12B.11, meg-2, clec-133, atg-4.2,
F39E9.1, Y53G8AM.2, Y52B11A.3, R03G8.6, dmsr-2, bah-2, F22F7.7, fbxc-5, M05D6.9, osgn-1, nep-11, F48G7.5, pag-3, B0205.5, spin-4, rps-17, ferl-1, ngp-1, C35D10.1, ent-7, spp-12, gst-42, T24C4.2, flor-1, C55A1.15,
Y34D9A.8, B0207.7, fbxa-90, fhod-1, ref-1, cylc-2, scl-7, trt-1, nlp-33, C33B4.5, cwp-4, F48E8.4, K07F5.15, efsc-1, ptrg-1, C52B11.4, irld-41, dhs-8, spe-40, emb-4, C13A10.1, C02B8.3, acr-19, fbxa-166, T03G11.10,
spig-3, Y1B5A.1, fbxa-84, K05C4.10, R10E8.5, taf-4, ssp-32, T24E12.1, col-44, srx-22, smut-1, pat-2, Y38H6C.15, ZK228.13, math-24, nhr-221, nssp-59, npr-15, F27E5.9, cest-4, W06H8.2, sra-28, ztf-1, K10C9.1, T19D12.9,
F41H8.2, glct-5, K10H10.7, tmed-13, ugt-27, C41D11.10, C12D5.9, Y39B6A.5, kin-33, Y48G8AR.2, ZC376.8, srx-47, fbxb-45, sma-10, DH11.5, F40H6.6, spd-5, C06G3.3, spp-22, srbc-32, dpf-4, smex-1, srg-55, gtnt-3, T09D3.3,
nssp-88, C51E3.6, srh-261, fbxa-188, let-756, W06G6.12, Y1A5A.1, gcy-2, F20G2.6, C44B11.1, lips-8, F55A4.4, egl-47, oac-6, F46B3.14, ins-21, C43C3.4, srh-73, ZK418.13, C24H12.6, wrt-7, sri-29, mff-2, srx-66, tald-1,
C34B2.3, W03F11.4, gpch-1, exos-9, sra-17, ZK973.4, tiar-2, srd-39, T04H1.5, ckk-1, abf-6, T01D1.4, fre-1, ZK813.3, orc-1, F25E5.1, Y82E9BL.18, gtnt-20, ZK1053.7, Y53G8AL.4, M05D6.8, E02C12.6, Y47H9C.12, ced-1, K08H2.3,
F28B1.9, C17E7.9, F21D5.7, dnc-3, C06G4.6, F32D1.11, C44H4.8, lido-8, Y73B6A.1, msp-78, oac-49, srbc-6, R11G11.3, srlf-13, ZC513.1, D1086.18, F20D12.7, K07A3.3, hsp-75, F35D2.1, srd-41, srg-53, rsd-2, prp-21, fbxb-51,
F54D10.7, idpb-3, F12E12.6, T09B4.8, T25B6.1, nlp-68, str-221, mog-3, fbxa-79, T12G3.6, F37F2.2, gtnt-7, Y37D8A.2, sav-1, C12D8.9, hmg-12, dom-3, vit-1, nssp-60, ifas-2, K02F6.4, Y43C5A.3, num-1, zipt-2.4, glb-2,
ZC15.3, C17G10.3, T13F3.8, nra-4, nmy-2, trf-2, T06C12.14, Y69A2AR.12, srt-9, T08B1.4, nssp-83, T23B7.2, ZK637.15, rbx-1, nhr-49, apb-3, T05A8.8, Y44A6D.7, Y54E10A.17, F40H6.5, lrpr-1, sec-22, F10E7.2, B0304.4, lips-7,
F19G12.9, rsf-1, F52E10.4, Y73F8A.36, old-1, gakh-1, F59A7.7, Y51H4A.5, cest-9.2, F55D12.1, pgp-5, clhm-1, krr-1, str-123, F44B9.5, bath-20, cdr-6, ced-5, R10E8.3, E02H4.8, spp-4, nssp-28, srb-19, sptl-1, F33A8.7,
F58A4.6, T05E12.9, gtsf-1, mfsd-11, ZK1128.3, nhr-248, hum-7, F44A6.4, Y105E8A.32, F54C4.4, dmsr-12, rpac-19, C42C1.8, Y94H6A.12, csp-1, C46C2.6, spin-1, F20D6.11, cox-18, gtnt-12, C49C3.7, R06F6.8, pugs-10, col-35, mrps-7,
C49H3.4, spe-11, ZC262.1, hmgr-1, fbf-1, ZC84.1, M05D6.1, C35A11.2, Y82E9BR.22, C33A12.4, bra-2, elpc-3, ptr-19, R105.1, aqp-12, ergi-1, spe-10, cdc-25.1, bath-36, K08H2.2, talp-3, Y50E8A.11, C17E4.2, T02G6.7, F59A1.11,
R12C12.6, Y38E10A.20, F21C10.6, ZK809.5, mgl-1, C44C1.1, col-53, F21H12.2, F07E5.5, eak-4, hgrs-1, mca-2, F58E1.13, nhr-72, T12G3.2, C38C3.4, F02C12.1, Y5H2B.3, srw-51, srh-278, str-93, nssp-29, Y48G1C.11, C30G4.2, C35E7.4,
C53A5.11, dlk-1, clec-37, ppt-1, gpa-9, lgc-13, R05D7.3, ttr-45, npax-1, C16D9.8, H12I13.5, F15D4.5, lec-3, C16D9.5, gba-3, Y106G6H.13, ZK1086.2, tyra-3, Y43F8B.1, hsr-9, cdr-1, Y65A5A.1, C16C2.4, D2062.13, rnp-1,
fbxa-144, F49E12.12, nhr-1, F43C11.5, F20G2.2, Y53G8AL.1, ptps-1, C06B8.7, F20B6.6, apd-3, 2L52.1, Y43F8B.9, Y57G11C.38, msrp-5, cyb-3, nas-12, mppe-1, T20B12.5, C39D10.8, F49E11.7, C36E8.6, C25F9.12, fbxb-38, dach-1, ceh-9,
srw-69, F11E6.4, D1007.4, R10E4.6, T19C3.6, C26D10.3, Y42G9A.2, clec-127, F57C12.6, nipi-4, B0285.6, ZK1320.11, C50F7.3, eef-1B.1, btb-6, nssp-15, K07H8.11, srh-211, irg-1, nra-3, E04F6.8, C01G8.1, Y69H2.7, Y47H9C.1, msrp-4,
srd-61, gtnt-27, mpst-4, upb-1, F59A7.11, F09C6.12, C37A5.6, srx-88, tebp-2, ttc-39B, gsp-3, K08F8.7, zipt-2.3, srd-69, decr-1.1, rsy-1, C03F11.4, lem-3, wht-7, sup-35, akir-1, T21G5.1, T23E7.2, tdc-1, srw-120,
szy-4, clec-263, Y45G5AM.6, Y67D2.5, Y75B8A.10, moc-3, plp-1, cepr-104.2, fbxa-224, Y38F1A.2, nhr-242, tbc-16, psme-3, rpi-2, lron-2, snu-13, T08G5.7, rab-6.2, mrpl-28, Y19D2B.1, srx-82, srg-9, Y43D4A.3, rpn-6.1, nhr-196,
ttll-4, tufm-2, EGAP2.2, R01B10.3, pxn-1, ctsa-4.1, W10G11.19, C23H5.15, F14F7.7, npr-19, C34B7.1, gst-33, F37D6.3, F49E12.7, srg-50, lsy-2, F39F10.2, str-46, C46C2.2, F09E10.1, mltn-6, C44B12.3, C54D10.9, Y19D10A.5, del-5,
M199.8, C54E10.11, F45E4.5, sdz-4, F55D12.6, W01A8.8, lact-6, str-177, wago-1, try-6, arrd-21, F35B3.7, F54E7.6, W02H5.11, H05O09.3, skr-6, szy-5, tres-1, abcf-1, F25D1.5, arv-1, spcs-1, F37A4.1, lgc-55, math-21,
fbxc-35, lsm-6, nhr-27, B0228.6, srab-22, srd-49, C28F5.1, K07E3.1, use-1, gfat-1, R05A10.8, K09D9.1, Y62H9A.13, rpl-30, sre-41, cysl-3, T27F6.6, cert-1, T22B7.4, Y57G11C.1131, unc-63, znf-782, Y48A6B.3, ZK512.2, Y52B11A.10,
Y50D4A.1, snfc-5, C54D10.5, Y54G2A.36, R02D5.6, Y51A2A.12, Y49E10.4, dmsr-1, F14D7.14, C30G4.5, mrpl-15, Y62H9A.12, K08C9.1, vps-37, abu-4, K04G2.7, mrp-5, H05C05.1, F44D12.19, Y57G11B.6, M176.11, T24F1.7, F49E10.4, trx-5, dbr-1,
tsg-101, mpdu-1, acp-4, Y57E12B.1, Y71G12B.10, C15H9.3, T15H9.4, snf-12, bath-26, srg-47, pgp-14, srh-234, gadr-1, F26D2.14, K08E3.2, C11D2.4, T24E12.12, gst-12, npr-2, srw-143, K05C4.5, C03B1.13, F02E11.7, clec-136, srx-55,
sra-3, C13C4.8, snrp-27, cyp-34A9, K08E7.4, F11E6.8, npr-36, tdpo-1, srh-77, str-160, F58D5.8, F15D4.6, vps-32.2, lin-44, math-49, T04A6.2, cla-1, K06B4.15, F47E1.17, idpp-16, hcp-3, T27F6.1, try-10, F27B3.6, klp-17,
fbxc-42, ttr-47, C47E12.9, T13C5.3, C32B5.7, gphr-1, srw-83, slr-2, Y54E5A.5, tag-297, M04G7.2, tcc-1, arrd-7, fos-1, glct-3, snap-29, F40G12.9, ints-1, rgs-2, sru-11, gcc-2, mrpl-34, F39F10.5, him-10, ZK218.4,
Y71H2AM.12, ZK418.6, F47G9.6, cutl-13, Y50D4B.6, W02H5.12, C49F5.3, math-35, C07E3.8, R02F11.9, srx-17, M01D7.1, snx-14, Y45G5AM.3, srsx-26, nhr-35, nspg-9, erm-1, dog-1, clc-18, srt-27, Y82E9BR.9, frpr-17, nssp-8, B0222.10,
srlf-17, rpl-14, cdc-48.2, phdh-1, erfa-3, rpb-12, Y41D4B.17, pugs-4, Y54G2A.50, H04D03.2, set-33, ZK218.8, F13B12.1, R07B1.7, F01D5.7, W04H10.5, ZC404.15, ndub-10, end-1, Y57G11C.51, W01F3.2, C29E4.14, gst-34, srw-77, Y57E12AR.1,
B0294.1, F35D11.3, srb-11, W01C9.2, rnp-5, C14A6.13, C09B8.8, T23E1.3, K07H8.12, R07E5.15, set-28, math-27, C47A4.3, C25F6.8, K10C8.4, mop-25.3, top-3A, dcn-1, K02D10.8, arrd-12, aqp-3, F36D3.14, T09B4.3, C36B7.3, athp-1,
actl-1, trp-1, B0564.6, ZK829.7, fbxa-199, wve-1, tmed-10, rotr-1, nhr-190, F23D12.4, Y66D12A.7, C14E2.1, sftb-6, C15B12.3, spe-36, F48B9.1, nlp-89, C06E4.1, mon-2, oac-17, F36H12.4, lat-2, nhr-253, F49E8.7, ppm-1.A,
F54D12.4, mbl-1, clec-128, B0302.2, snx-6, T23G5.3, E02H9.7, cua-1, lec-5, R52.6, C36B1.13, cye-1, Y17G7B.8, F57G4.1, T21G5.2, C08B6.11, scrm-5, F46F5.14, B0273.1, lin-24, T24H10.5, bltp-2, F54H12.5, ugt-12, C16C8.21,
gpa-14, ZK849.1, T13B5.9, C17H12.5, chd-3, mtcu-2, idpp-15, pars-1, str-166, ZK180.8, gpr-158, H11E01.3, F40F8.5, F10C2.7, sra-8, fbxa-27, W04A4.6, hsb-1, C17B7.3, hdl-1, R144.10, nhr-273, srh-247, str-16, glb-23,
algn-2, F21H12.3, tbca-1, cyb-1, ZK616.1, C04G6.13, F46F5.11, srh-258, F33E2.7, evl-14, W02G9.10, lido-15, C49A9.10, K04A8.3, str-94, csn-4, taf-11.3, cest-33, polh-1, swsn-6, T28D9.12, ythc-2, sdhb-1, Y54E10A.10, dnj-26,
T04C12.9, ilys-5, srxa-9, col-130, B0554.4, Y71G12B.30, C18B2.3, ZC477.4, C54F6.6, sorf-1, F52B5.2, ZK355.2, H12D21.6, ugt-30, gyf-1, ZK899.3, cTel55X.1, Y73B3A.4, W10C8.4, Y46G5A.7, lgc-24, srbc-15, nlt-1, R02D5.4, trh-1,
catp-5, exoc-8, C16C10.4, F35F10.13, sshk-1, pix-1, T10C6.15, lron-12, C05E4.15, fer-1, K07C11.7, F01F1.3, ram-2, crn-7, tim-1, K08A2.2, dyf-2, acr-3, pqn-59, F30A10.13, K10F12.6, scl-8, D1007.15, mrpl-44, K02E7.6,
K08E4.4, K07F5.17, zig-9, snf-3, sec-5, nac-3, M02E1.1, K09E9.1, nspa-3, oac-1, hasp-2, nep-17, Y41D4B.4, mcm-3, srlf-27, F26A1.3, B0334.10, F21D9.3, rpa-1, F56H11.6, Y87G2A.25, F12F6.17, grd-12, M7.8, pigm-1,
W05B10.4, cutl-1, Y67H2A.7, srsy-1, ule-3, B0205.14, ints-5, clec-21, D2005.3, F14D7.3, abu-13, dhhc-6, Y22D7AL.9, srh-89, R05D3.5, uba-1, grl-15, rbc-1, B0564.2, C33H5.1, sto-3, ral-1, lsy-27, F10A3.11, F59B1.6,
ZK1055.7, ugt-42, grsp-3, F46A8.4, R03C1.1, srt-45, spig-16, spp-18, ZK930.4, C39B5.2, egl-30, F42A10.6, F54D1.1, best-15, F54F11.1, nstp-6, C03C10.2, F59F4.3, C17F3.1, K08E4.7, pole-1, mpk-2, W08E12.9, ugt-44, F07B7.14,
nssp-13, srg-16, mals-1, F38H4.16, C16C8.9, bbs-1, htp-2, T13C5.9, mvk-1, usp-14, F41G3.6, srt-59, mac-1, C34D4.3, Y73B3A.16, vang-1, nhr-257, F26D2.10, cyp-14A2, Y54G2A.19, adal-1, catp-8, ani-1, ubh-3, C31E10.6,
pho-5, T24A6.1, Y25C1A.14, C16C8.22, dhs-18, R09H10.2, T10D4.6, fbxa-156, pepm-1, C24H10.2, otpl-8, R144.12, eat-3, dnj-30, srh-111, F07G11.2, Y9C12A.1, ZK105.5, stam-1, F14D2.7, erh-2, F42D1.4, Y59C2A.3, F44A2.7, Y10G11A.90,
ZK470.14, T12E12.6, exc-1, T03E6.9, emb-8, lron-15, fbxl-4, D1086.3, Y1A5A.2, Y38F1A.8, F11G11.5, pqn-25, ate-1, B0546.5, gpx-7, F42G8.8, H27A22.1, abce-1, C03E10.1, dpy-23, gpb-1, taf-11.1, Y18D10A.23, acs-25, F23B2.10,
E02C12.10, cpin-1, F55B11.7, srt-48, lsm-3, trpl-5, ZK616.61, vpr-1, swt-1, srt-63, K04A8.2, R04A9.7, smz-1, H12D21.2, C06C3.9, ced-2, oac-5, T24C12.4, sri-51, Y60A9.3, Y70C5B.2, F20E11.18, F13A2.9, F16C3.4, alg-2,
gst-13, clec-109, rab-10, gcn-1, dpy-14, Y70C5A.4, C53D6.7, F02A9.7, dgtr-1, F38B2.6, K08D8.6, Y6G8.6, M176.5, agxt-1, ZK1098.12, ZK662.6, Y97E10AR.1, Y116A8C.10, srz-104, srd-70, irld-48, nhr-130, aars-2, C13E3.1, pxn-2,
C54G4.5, str-229, ZK1307.1, C14A4.13, melo-1, irld-28, C27F2.7, srlf-35, C14A11.6, sad-1, C16C8.12, M02B7.7, ZK1236.5, T22C8.3, rpl-38, srh-80, str-71, grd-9, cal-3, kri-1, nhr-180, clec-240, W03F9.9, lars-1, Y105C5A.508,
T04F3.5, srt-28, sas-5, R12C12.10, Y82E9BR.1, F16B4.7, srh-148, nlp-47, C01C4.2, cht-1, ZK1098.6, tab-1, adpr-1, pygl-1, Y65B4A.8, ZK813.4, cdl-1, npr-23, C15B12.1, F52D1.2, atln-2, sek-5, T22C1.1, R12B2.2, unc-105,
prp-3, mut-14, T20F10.2, phyh-1, F17E9.5, F22H10.6, C01G10.7, Y69H2.17, T10E9.8, F41B5.12, nuaf-1, str-82, M01G12.7, F26A1.7, rig-6, tbb-1, T05G5.1, Y35H6.3, fbxa-178, nkb-2, T11F8.4, C50H2.7, rsl-24D1, T19H12.12, Y53F4B.10,
stc-1, nssp-12, ndab-1, nhr-185, T28A11.22, srd-51, C44B9.3, K09C4.6, fkh-9, C33D9.6, mrps-18A, F22E12.1, C07D10.5, F48G7.8, soc-2, srz-53, ptp-3, T10G3.3, mrpl-18, hot-6, Y24D9A.6, Y32H12A.6, ppk-2, frm-7, C30F12.3,
Y55B1BR.5, pacl-1, srx-74, dop-4, Y92H12A.5, str-171, ifbp-1, exc-12, Y67A10A.15, xpb-1, cpd-2, K02E2.6, hmg-4, plc-3, B0244.4, 21ur-12634, srx-128, ncx-4, cuc-1, egg-5, Y111B2A.2, C08F11.12, K05F6.4, F02D8.1, R05H11.1,
dpy-7, lgc-19, tag-68, dbd-20, F39G3.3, Y94H6A.5, Y57A10A.27, C44C10.10, math-1, C23H4.8, fipr-25, T25B6.5, E01G4.3, ZK1236.1, calm-1, F40G9.9, msrp-6, rabr-2, C02F5.5, pole-3, unc-44, C39B5.10, T07F8.4, srt-32, ech-5,
T25G12.13, exh-1, cest-25, nhr-56, ril-1, F36D4.5, linc-1, srh-44, K04B12.2, ZK809.8, idpp-8, perm-5, gly-9, F18E3.10, gei-17, math-20, T06E6.15, BE10.4, ndua-7, rmh-1, C50F2.7, tnsl-1, C36C5.15, dct-11, W05H7.2,
mpst-6, T16G1.7, dim-1, srx-134, D1007.8, C06A12.8, T24D5.3, srx-62, numr-1, K09E9.3, F20B10.3, Y75B8A.23, B0285.3, K10C2.2, ekl-6, W03F9.3, Y47D7A.13, Y37F4.2, str-169, C29A12.1, Y6G8.8, F47B7.2, F46F11.8, ZK546.2, znfx-1,
lpr-4, C04A11.2, K09A11.1, sra-38, ptr-17, sel-5, C06E4.2, Y57A10A.4, F13D11.3, Y73F8A.14, srw-82, T28C6.3, fbxc-50, T11F8.5, C54D10.3, F17H10.1, tmed-3, acdh-12, Y87G2A.20, R08C7.1, Y51B9A.7, F19C6.4, srw-137, egl-36, ZC317.1,
ret-1, F35A5.1, str-83, fipr-28, puf-7, F22B7.9, qui-1, pud-3, F02E11.4, clec-143, F13H8.6, T21E3.2, efhd-1, T28A8.3, T28F4.4, nhr-73, mut-7, dhhc-1, C05B5.4, C25H3.17, W10G6.1, btb-13, fbxa-48, Y94H6A.3, pzf-1,
F18A12.2, cyts-1, Y43E12A.2, nspf-3, mspn-1, nhr-203, srt-67, str-1, K02F6.7, F53B7.4, C10B5.1, nhr-145, F26A1.9, T22D1.2, ZK678.3, fbxb-53, nonu-1, F55E10.4, clec-160, T25B9.12, ssup-72, iglr-2, srgp-1, twk-3, B0495.7,
clpr-3, pygo-1, M03C11.9, clec-119, srxa-6, msp-56, F14H3.4, R10H1.1, del-8, str-243, puf-8, srw-101, C27D6.3, T23F4.1, djr-1.1, srh-1, gtnt-44, gcy-31, slcr-46.2, fbxa-105, C52A10.3, pqn-51, arrd-11, ZK1025.8, Y34B4A.2,
vps-8, hrpa-1, Y13C8A.1, Y47D3A.5, T15D6.1, msp-113, fis-1, Y53F4B.1, Y37H9A.1, ocr-2, piki-1, dhc-1, F19B10.5, dop-5, dph-5, C10C6.3, imb-3, Y19D10A.8, pbs-2, H04M03.3, F32D8.8, C55A6.10, emb-5, srd-15, C36B7.6,
B0507.7, vps-52, nmgp-1, dhs-15, nstp-1, ZK1058.3, H20E11.1, dop-1, gcy-20, Y6B3B.3, pgl-1, ttr-49, Y108F1.1, F10D11.5, F13H10.6, F40G9.14, Y113G7A.13, C17E4.19, dnpp-1, Y54E10BL.3, usp-3, usp-46, efa-6, C17G1.2, F52C6.13,
dus-2, gpa-10, Y116F11B.11, cnnm-4, ccpp-6, akt-2, ins-34, R08D7.5, srd-36, fbxa-114, esyt-2, tlp-1, mod-5, Y110A7A.21, T22C1.5, aspm-1, clc-4, nssp-50, T13F2.6, pigg-1, C54E10.3, Y49E10.16, DC2.5, unc-86, gtap-1,
C45B2.2, srh-3, C35C5.9, D1054.8, C17G1.5, T23F6.3, srw-33, nfki-1, C50E3.15, Y113G7B.11, C10H11.7, Y113G7B.12, spo-11, F49C12.15, srx-7, ddx-52, str-109, snb-7, ipla-4, lelo-1, srbc-63, C06G1.1, W06G6.21, Y46H3C.4, Y44A6D.1,
C17G10.7, tax-4, lips-16, K08D9.9, cogc-6, irld-55, sli-1, srw-17, angl-1, nas-5, tbb-6, T15D6.9, got-1.3, abhd-14, decr-1.2, R11G10.4, T27A3.5, Y116A8C.9, math-6, rbx-2, K07A1.5, tsp-9, hlh-14, C41G11.1, uvs-1,
grd-14, glb-7, F17A2.4, F49F1.8, CE7X_3.2, R13D11.1, Y52B11A.8, Y43D4A.1, fbxb-67, ZK353.3, fbxa-182, unc-49, arrd-17, srr-5, C27D8.3, C27F2.4, thum-1, clpr-1, hlh-11, C46C2.7, tag-97, F48F7.6, vps-13A, R53.8, F40F8.3,
nhr-277, R07E3.6, Y66D12A.16, F18G5.6, arrd-18, oops-1, H01G02.1, pqn-31, set-2, srm-1, unc-7, Y42A5A.3, K09E4.1, F56H6.13, M163.6, fbxb-93, nth-1, spd-1, cul-5, snpc-3.4, Y49E10.21, Y50D4A.4, srh-98, Y6B3B.1, dib-1,
set-32, nas-1, Y71F9B.6, clec-259, zig-10, T02E1.2, micu-3, sri-63, K02B12.6, Y45F10B.3, tag-18, npr-6, F44E5.1, pgp-9, sre-48, T05B4.10, lron-9, ngat-1, clec-117, tax-6, fubl-2, prmt-4, srh-35, Y26E6A.3, gss-1,
F53C3.11, F10C1.8, F22D6.8, pnk-1, zmp-4, daf-41, unc-78, M04F3.5, nssp-63, clec-24, F16B4.6, phat-2, lst-2, twk-23, Y38C1AA.7, appg-2, C33B4.2, F20C5.5, irld-20, exo-1, srg-15, ifta-1, chil-14, F59C6.12, F23B12.1,
F59A3.7, mat-3, zim-2, K09E9.7, C01G10.9, C27D8.4, F44G4.5, Y75B8A.44, C52E2.5, ZK593.3, lin-36, F36H9.5, C49C3.20, flr-1, T08G3.11, tol-1, W04A8.5, T28B4.2, nas-23, ttr-48, C48B4.12, F28A10.5, R10H10.7, sur-2, ndg-4,
mics-1, W04G5.8, gldi-5, glo-3, W05E10.2, clec-260, rabr-4, K10C3.5, C18D4.6, lgc-17, flp-4, skpo-2, gipc-1, plp-2, C43H6.4, gst-4, K05C4.4, F44A6.3, C44B12.9, R05C11.2, F43G6.10, F23A7.3, F22H10.1, T13H5.1, cyk-3
